Compound: PD232692
Species: Homo sapiens
Database: Probes & Drugs

Targets (5):
- ALDH1A1 (aldehyde dehydrogenase 1 family member A1): biochemical pActivity 4.55
- KDM4E (lysine demethylase 4E): biochemical pActivity 4.55
- MAPT (microtubule associated protein tau): biochemical pActivity 4.4
- NPC1 (NPC intracellular cholesterol transporter 1): biochemical pActivity 5.65
- RAB9A (RAB9A, member RAS oncogene family): biochemical pActivity 5.7
